Organism: Homo sapiens
Source: ChEA3, Enrichr query co-occurrence library
Content: the 300 genes that most often appear with the factor in gene lists submitted for enrichment analysis

Co-occurring genes (299):
NCOA3, BHLHE40, CTDSP2, TXNIP, ZFP36L1, EGR1, SLC38A2, PRNP, TRAF3, DDIT4, KLF6, PXDN, VIM, ITM2C, BTG1, JUN, ZFP36L2, NR3C1, EPRS1, NFIB, CLIC4, PIK3R1, YWHAZ, MRPS7, DDR2,
AHNAK, HHAT, DUSP12, IRF2BP2, RHOB, LRIG1, SOX4, POLR1G, HSPA8, MARCKS, H3-3B, ZFHX3, GNPDA1, TSC22D1, HOOK2, MCL1, HNRNPU, ATP1B1, NFKBIA, MARCKSL1, SGK1, FOS, TUBA1A, TCF7L2, DPYSL2,
ACTB, ID2, MAP3K1, BTG2, DUSP6, TOB1, FTH1, EFNA2, CCND2, MRPS12, ARID5B, ID3, ITGB1, APP, CCND1, TUBB2A, EIF1, CDKN1A, LPP, TCF12, JUND, THBS1, SRSF1, ZMIZ1, BBX,
NRIP1, HSPA5, KLHL24, CALM1, IVNS1ABP, HSP90AB1, ARID1A, ALCAM, GNAS, KLF9, ADD3, STAG2, IL6ST, CREB1, MAT2A, DDX17, HSP90AA1, PKN1, DHX15, CNN3, DNPEP, EEF1A1, RTN4, B2M, ANXA2,
MSI2, MBNL1, DDX5, NAP1L1, HIF1A, MATR3, PDPK1, CHD7, HOOK1, TIMP2, BPTF, CIRBP, PIGU, CD9, WSB1, BNIP3L, DDOST, CEBPB, CITED2, EZR, ZBTB20, ADNP, HMGB2, DDX3X, PABPC1,
AURKB, BCLAF1, LGALS1, EIF4A2, PTP4A2, NFAT5, LAMP2, MYC, TTC3, SERBP1, PUM2, HSP90B1, UBC, H1-0, SLC2A1, PHLDA1, KPNB1, DEK, SP1, CD47, FLNB, GNA13, ZFP36, SMIM29, SLC25A21,
SET, MED13, KLF4, S100A10, CSTB, JARID2, ETS1, HNRNPA2B1, IGF1R, LASP1, IGFBP5, PLPPR3, MTCH1, EP300, VEGFA, LAMC1, TPM1, NFIA, HNRNPH1, PJA2, WNK1, SERPINB8, HMGB1, CDKN1B, GNAI2,
ACTG1, ANXA5, YBX1, TSC22D3, KMT2A, PBX1, SDC4, YBX3, PALLD, NIPBL, HSPH1, CHD6, TNS3, SLC38A1, SPAG9, PAFAH1B1, LITAF, CD44, TMEM123, MSN, EIF4B, CHD9, ACTN1, BCL6, KIF5B,
ZNF148, IQGAP1, TFRC, HSPB1, MLF2, IRS2, BRD2, FOSL2, HBP1, SQSTM1, TAGLN2, RGS2, GLUL, NFE2L2, KLF3, PKM, XBP1P1, TMED10, TNPO1, ATP2A2, TPT1, CSRP1, GAPDH, NDRG1, CSDE1,
PRKAR1A, ROCK2, HNRNPK, MYH9, AZIN1, PPP3CA, VCAN, DAZAP2, CXXC5, IFITM3, FOXO3, MAP4K4, SFPQ, TEAD1, PICALM, CELSR1, JUNB, SMAD3, RAP1B, SRSF6, NR2F2, ETS2, PTP4A1, PUM1, CD164,
TMPO, SOX9, KLF10, FOXP1, EIF4G2, TGFBR2, ZMYND11, KDM5B, BAZ2B, LDHA, ERBIN, EEF2, GRN, MRTFA, ITM2B, MTDH, SPTBN1, FOXN3, COLEC11, UGCG, CBFB, LUC7L3, P4HB, OGA, SLC7A5,
PPP1R12A, SRCAP, PLPP3, RPS6, TOP2A, ARID2, RBM39, PXMP2, TUBA1B, ANXA1, CTSB, ABCA1, ENO1, TNRC6B, GATD3, SMAD4, KLF7, STAT1, RDX, NPM1, AFF4, CLTC, ANP32B, TIMP3

Transcription factor: VEZF1 (vascular endothelial zinc finger 1)
